Disease: Pyruvate carboxylase deficiency, benign type
Species: Homo sapiens
Database: Orphanet rare diseases and associated genes
Description: Benign pyruvate carboxylase (PC) deficiency (Type C) is a rare, very mild form of PC deficiency characterized by episodic metabolic acidosis and normal or mildly delayed neurological development.
Identifier: ORPHA:353320
Parent terms: is a Pyruvate carboxylase deficiency

Associated genes (1):
- PC (pyruvate carboxylase): disease-causing germline mutation(s), PMID:20301764
